Organism: Mus musculus
Source: CellMarker 2.0
Tissue: Lung
Condition: Non-small Cell Lung Cancer

Marker genes (9):
- Bmyc (brain expressed myelocytomatosis oncogene): experiment (PMID 33589525)
- Cst7 (cystatin F (leukocystatin)): experiment (PMID 33589525)
- Il2ra (interleukin 2 receptor, alpha chain): experiment (PMID 33589525)
- Itgb8 (integrin beta 8): experiment (PMID 33589525)
- Klrg1 (killer cell lectin-like receptor subfamily G, member 1): experiment (PMID 33589525)
- Sdf4 (stromal cell derived factor 4): experiment (PMID 33589525)
- Tnfrsf4 (tumor necrosis factor receptor superfamily, member 4): experiment (PMID 33589525)
- Tnfrsf9 (tumor necrosis factor receptor superfamily, member 9): experiment (PMID 33589525)
- Wls (wntless WNT ligand secretion mediator): experiment (PMID 33589525)

Cell type: Regulatory T(Treg) cell, Lung, Non-small Cell Lung Cancer
Cell Ontology: CL:0000815
Papers: Therapeutic depletion of CCR8 tumor-infiltrating regulatory T cells elicits antitumor immunity and synergizes with anti-PD-1 therapy +. Journal for immunotherapy of cancer 2021 (PMID 33589525)
